# TLX1 (T cell leukemia homeobox 1)

Organism: Homo sapiens
Source: TransmiR v3, ChIP-seq

Level 1: binding at a predicted promoter (24):
- hsa-mir-1284
- hsa-mir-151a
- hsa-mir-1972-1
- hsa-mir-1972-2
- hsa-mir-4323
- hsa-mir-4437
- hsa-mir-4496
- hsa-mir-4506
- hsa-mir-4507
- hsa-mir-4537
- hsa-mir-4538
- hsa-mir-4539
- hsa-mir-4688
- hsa-mir-4738
- hsa-mir-4748
- hsa-mir-4999
- hsa-mir-5010
- hsa-mir-548at
- hsa-mir-550a-3
- hsa-mir-5698
- hsa-mir-638
- hsa-mir-6793
- hsa-mir-6797
- hsa-mir-8063

Level 2: binding at a promoter supported by high-throughput data (9):
- hsa-mir-181a-2
- hsa-mir-181b-2
- hsa-mir-21
- hsa-mir-301a
- hsa-mir-3940
- hsa-mir-4518
- hsa-mir-454
- hsa-mir-5088
- hsa-mir-5187
